camptothecin BOSS
Homo sapiens, Enrichr library DSigDB

Set type: genes related to a drug: targets, kinase assay hits, perturbation signatures and literature links
Resource: http://tanlab.ucdenver.edu/DSigDB/DSigDBv1.0/

Genes (71):
- ABCA1 (ATP binding cassette subfamily A member 1)
- ABCG2 (ATP binding cassette subfamily G member 2 (JR blood group))
- ALB (albumin)
- ATAD5 (ATPase family AAA domain containing 5)
- ATM (ATM serine/threonine kinase)
- ATP1B1 (ATPase Na+/K+ transporting subunit beta 1)
- ATP8A2 (ATPase phospholipid transporting 8A2)
- ATR (ATR checkpoint kinase)
- ATXN2 (ataxin 2)
- AURKB (aurora kinase B)
- BBS9 (Bardet-Biedl syndrome 9)
- BCL2 (BCL2 apoptosis regulator)
- BCL2L1 (BCL2 like 1)
- BRCA1 (BRCA1 DNA repair associated)
- BRIP1 (BRCA1 interacting DNA helicase 1)
- CASP3 (caspase 3)
- CASP9 (caspase 9)
- CBX8 (chromobox 8)
- CDK1 (cyclin dependent kinase 1)
- CDT1 (chromatin licensing and DNA replication factor 1)
- CHEK1 (checkpoint kinase 1)
- CHEK2 (checkpoint kinase 2)
- CYCS (cytochrome c, somatic)
- CYP1A2 (cytochrome P450 family 1 subfamily A member 2)
- CYP2C19 (cytochrome P450 family 2 subfamily C member 19)
- CYP3A4 (cytochrome P450 family 3 subfamily A member 4)
- DDR2 (discoidin domain receptor tyrosine kinase 2)
- DHDDS (dehydrodolichyl diphosphate synthase subunit)
- DUSP8 (dual specificity phosphatase 8)
- EHMT2 (euchromatic histone lysine methyltransferase 2)
- EIF2AK3 (eukaryotic translation initiation factor 2 alpha kinase 3)
- GP1BB (glycoprotein Ib platelet subunit beta)
- GYPE (glycophorin E (MNS blood group))
- H2AX (H2A.X variant histone)
- HBB (hemoglobin subunit beta)
- HFM1 (helicase for meiosis 1)
- HIF1A (hypoxia inducible factor 1 subunit alpha)
- HNRNPA1 (heterogeneous nuclear ribonucleoprotein A1)
- HSD17B10 (hydroxysteroid 17-beta dehydrogenase 10)
- IL6 (interleukin 6)
- JAK2 (Janus kinase 2)
- KALRN (kalirin RhoGEF kinase)
- KLF5 (KLF transcription factor 5)
- MCL1 (MCL1 apoptosis regulator, BCL2 family member)
- MRE11P1 (MRE11 homolog, double strand break repair nuclease pseudogene 1)
- MTOR (mechanistic target of rapamycin kinase)
- MYC (MYC proto-oncogene, bHLH transcription factor)
- NFE2L2 (NFE2 like bZIP transcription factor 2)
- NOD1 (nucleotide binding oligomerization domain containing 1)
- NOD2 (nucleotide binding oligomerization domain containing 2)
- NSG1 (neuronal vesicle trafficking associated 1)
- PARP2 (poly(ADP-ribose) polymerase 2)
- PCNA (proliferating cell nuclear antigen)
- PGP (phosphoglycolate phosphatase)
- POLD4 (DNA polymerase delta 4, accessory subunit)
- PRDX2 (peroxiredoxin 2)
- RAD52 (RAD52 DNA repair protein)
- RBBP8 (RB binding protein 8, endonuclease)
- S1PR3 (sphingosine-1-phosphate receptor 3)
- SCARNA5 (small Cajal body-specific RNA 5)
- SETD2 (SET domain containing 2, histone lysine methyltransferase)
- SLC25A16 (solute carrier family 25 member 16)
- TAS2R62P (taste 2 receptor member 62, pseudogene)
- TDP1 (tyrosyl-DNA phosphodiesterase 1)
- THPO (thrombopoietin)
- TNF (tumor necrosis factor)
- TNFSF10 (TNF superfamily member 10)
- TOP1 (DNA topoisomerase I)
- TP53 (tumor protein p53)
- TP53BP1 (tumor protein p53 binding protein 1)
- WASF1 (WASP family member 1)
